nucleotide-excision repair complex
Candida parapsilosis CDC317, Gene Ontology annotations

Any complex formed of proteins that act in nucleotide-excision repair.

Identifier: GO:0000109
Parent terms: is a nuclear protein-containing complex
Child terms with annotated genes: Ddb1-Ckn1 complex (1)
Aspect: cellular component
Evidence codes: IEA electronic annotation

Genes annotated directly (2):
- RAD16 (DNA repair protein): part of, IEA
- RAD7 (UV-damaged DNA-binding protein): part of, IEA

Further genes annotated to more specific terms (1):
- CPAR2_102180 (uncharacterized protein)
